# palmitoyltransferase activity (GO:0016409)

Organism: Homo sapiens
Source: miEAA, GO Annotations indirect mature

microRNAs (443):
hsa-let-7c-5p, hsa-miR-101-3p, hsa-miR-103a-3p, hsa-miR-106a-5p, hsa-miR-106b-5p, hsa-miR-107, hsa-miR-10b-5p, hsa-miR-1178-3p, hsa-miR-1184, hsa-miR-1200, hsa-miR-1202, hsa-miR-1205, hsa-miR-122-5p, hsa-miR-1226-5p, hsa-miR-1229-3p, hsa-miR-1236-3p, hsa-miR-124-3p, hsa-miR-1250-3p, hsa-miR-1253, hsa-miR-125a-3p, hsa-miR-125a-5p, hsa-miR-125b-5p, hsa-miR-127-5p, hsa-miR-1271-3p, hsa-miR-1277-5p,
hsa-miR-1279, hsa-miR-1285-5p, hsa-miR-129-5p, hsa-miR-1294, hsa-miR-1295b-5p, hsa-miR-1297, hsa-miR-1304-3p, hsa-miR-130b-3p, hsa-miR-132-3p, hsa-miR-134-5p, hsa-miR-137-3p, hsa-miR-140-5p, hsa-miR-143-5p, hsa-miR-1468-3p, hsa-miR-1470, hsa-miR-148a-3p, hsa-miR-148b-3p, hsa-miR-152-3p, hsa-miR-153-5p, hsa-miR-1537-3p, hsa-miR-154-3p, hsa-miR-155-3p, hsa-miR-15a-5p, hsa-miR-15b-5p, hsa-miR-16-5p,
hsa-miR-17-3p, hsa-miR-17-5p, hsa-miR-181a-5p, hsa-miR-181b-5p, hsa-miR-181c-5p, hsa-miR-181d-5p, hsa-miR-186-5p, hsa-miR-188-5p, hsa-miR-190a-3p, hsa-miR-1910-3p, hsa-miR-1912-3p, hsa-miR-1913, hsa-miR-1915-3p, hsa-miR-192-3p, hsa-miR-192-5p, hsa-miR-193b-3p, hsa-miR-195-5p, hsa-miR-1976, hsa-miR-198, hsa-miR-199a-5p, hsa-miR-199b-5p, hsa-miR-19a-3p, hsa-miR-19b-1-5p, hsa-miR-19b-3p, hsa-miR-202-5p,
hsa-miR-203a-5p, hsa-miR-203b-5p, hsa-miR-204-5p, hsa-miR-208a-5p, hsa-miR-208b-5p, hsa-miR-20a-5p, hsa-miR-20b-5p, hsa-miR-211-5p, hsa-miR-215-5p, hsa-miR-216b-3p, hsa-miR-216b-5p, hsa-miR-218-1-3p, hsa-miR-221-5p, hsa-miR-223-5p, hsa-miR-2276-5p, hsa-miR-24-3p, hsa-miR-25-3p, hsa-miR-2682-5p, hsa-miR-26a-5p, hsa-miR-26b-5p, hsa-miR-296-5p, hsa-miR-297, hsa-miR-298, hsa-miR-29b-1-5p, hsa-miR-302f,
hsa-miR-30a-5p, hsa-miR-30b-5p, hsa-miR-30c-5p, hsa-miR-30d-5p, hsa-miR-30e-5p, hsa-miR-31-5p, hsa-miR-3116, hsa-miR-3120-5p, hsa-miR-3122, hsa-miR-3126-5p, hsa-miR-3127-3p, hsa-miR-3128, hsa-miR-3130-5p, hsa-miR-3140-3p, hsa-miR-3145-3p, hsa-miR-3158-5p, hsa-miR-3160-5p, hsa-miR-3177-5p, hsa-miR-3185, hsa-miR-3189-5p, hsa-miR-3194-5p, hsa-miR-32-3p, hsa-miR-32-5p, hsa-miR-324-3p, hsa-miR-329-3p,
hsa-miR-330-5p, hsa-miR-331-3p, hsa-miR-335-5p, hsa-miR-337-3p, hsa-miR-338-3p, hsa-miR-342-3p, hsa-miR-34a-5p, hsa-miR-34b-5p, hsa-miR-34c-5p, hsa-miR-3529-3p, hsa-miR-3606-5p, hsa-miR-361-3p, hsa-miR-362-3p, hsa-miR-363-3p, hsa-miR-3646, hsa-miR-3650, hsa-miR-3662, hsa-miR-3665, hsa-miR-3667-3p, hsa-miR-367-3p, hsa-miR-3672, hsa-miR-3689d, hsa-miR-369-3p, hsa-miR-3691-3p, hsa-miR-3713,
hsa-miR-374a-5p, hsa-miR-374b-5p, hsa-miR-374c-5p, hsa-miR-383-3p, hsa-miR-3913-5p, hsa-miR-3924, hsa-miR-3929, hsa-miR-3941, hsa-miR-3944-5p, hsa-miR-3972, hsa-miR-409-5p, hsa-miR-424-5p, hsa-miR-4251, hsa-miR-4262, hsa-miR-4279, hsa-miR-4284, hsa-miR-4287, hsa-miR-4302, hsa-miR-4303, hsa-miR-4310, hsa-miR-4313, hsa-miR-4324, hsa-miR-4329, hsa-miR-4423-3p, hsa-miR-4443,
hsa-miR-4446-5p, hsa-miR-4452, hsa-miR-4455, hsa-miR-4460, hsa-miR-4465, hsa-miR-4469, hsa-miR-4471, hsa-miR-4478, hsa-miR-4480, hsa-miR-4482-5p, hsa-miR-449a, hsa-miR-449b-5p, hsa-miR-449c-5p, hsa-miR-4503, hsa-miR-450a-1-3p, hsa-miR-4510, hsa-miR-451a, hsa-miR-451b, hsa-miR-452-3p, hsa-miR-4524a-3p, hsa-miR-4539, hsa-miR-4635, hsa-miR-4639-3p, hsa-miR-4639-5p, hsa-miR-4643,
hsa-miR-4649-5p, hsa-miR-4659a-3p, hsa-miR-4659b-3p, hsa-miR-466, hsa-miR-4662a-5p, hsa-miR-4663, hsa-miR-4666a-5p, hsa-miR-4667-3p, hsa-miR-4668-3p, hsa-miR-4670-3p, hsa-miR-4672, hsa-miR-4680-5p, hsa-miR-4685-3p, hsa-miR-4685-5p, hsa-miR-4686, hsa-miR-4690-3p, hsa-miR-4710, hsa-miR-4711-3p, hsa-miR-4717-3p, hsa-miR-4719, hsa-miR-4722-3p, hsa-miR-4726-3p, hsa-miR-4736, hsa-miR-4744, hsa-miR-4747-5p,
hsa-miR-4755-5p, hsa-miR-4758-3p, hsa-miR-4762-3p, hsa-miR-4768-5p, hsa-miR-4775, hsa-miR-4780, hsa-miR-4786-5p, hsa-miR-4795-5p, hsa-miR-4797-5p, hsa-miR-486-5p, hsa-miR-487a-3p, hsa-miR-493-5p, hsa-miR-497-5p, hsa-miR-498-5p, hsa-miR-5006-3p, hsa-miR-5006-5p, hsa-miR-500a-5p, hsa-miR-500b-3p, hsa-miR-5011-5p, hsa-miR-507, hsa-miR-5089-5p, hsa-miR-511-3p, hsa-miR-513c-5p, hsa-miR-514b-5p, hsa-miR-515-5p,
hsa-miR-5186, hsa-miR-5196-5p, hsa-miR-519a-3p, hsa-miR-519b-3p, hsa-miR-519c-3p, hsa-miR-519d-3p, hsa-miR-519d-5p, hsa-miR-519e-5p, hsa-miR-520a-5p, hsa-miR-525-5p, hsa-miR-526b-3p, hsa-miR-526b-5p, hsa-miR-541-5p, hsa-miR-544b, hsa-miR-545-3p, hsa-miR-548a-5p, hsa-miR-548ab, hsa-miR-548ad-5p, hsa-miR-548ae-5p, hsa-miR-548aj-5p, hsa-miR-548ak, hsa-miR-548am-5p, hsa-miR-548ap-5p, hsa-miR-548aq-5p, hsa-miR-548ar-5p,
hsa-miR-548as-5p, hsa-miR-548au-3p, hsa-miR-548au-5p, hsa-miR-548av-5p, hsa-miR-548aw, hsa-miR-548ay-5p, hsa-miR-548b-5p, hsa-miR-548bb-5p, hsa-miR-548c-3p, hsa-miR-548c-5p, hsa-miR-548d-5p, hsa-miR-548f-5p, hsa-miR-548g-5p, hsa-miR-548h-5p, hsa-miR-548i, hsa-miR-548j-5p, hsa-miR-548k, hsa-miR-548l, hsa-miR-548o-5p, hsa-miR-548w, hsa-miR-548x-5p, hsa-miR-548y, hsa-miR-550a-3-5p, hsa-miR-550a-5p, hsa-miR-550b-2-5p,
hsa-miR-557, hsa-miR-5571-5p, hsa-miR-5581-3p, hsa-miR-559, hsa-miR-562, hsa-miR-567, hsa-miR-5685, hsa-miR-5689, hsa-miR-5692b, hsa-miR-5692c, hsa-miR-5695, hsa-miR-5697, hsa-miR-5699-5p, hsa-miR-574-5p, hsa-miR-578, hsa-miR-581, hsa-miR-582-5p, hsa-miR-587, hsa-miR-593-3p, hsa-miR-599, hsa-miR-603, hsa-miR-6127, hsa-miR-6129, hsa-miR-6130, hsa-miR-6133,
hsa-miR-6134, hsa-miR-615-3p, hsa-miR-619-5p, hsa-miR-623, hsa-miR-625-5p, hsa-miR-633, hsa-miR-642a-5p, hsa-miR-642b-5p, hsa-miR-648, hsa-miR-6499-3p, hsa-miR-6504-3p, hsa-miR-6506-5p, hsa-miR-6511a-5p, hsa-miR-6511b-5p, hsa-miR-6513-5p, hsa-miR-6515-5p, hsa-miR-655-3p, hsa-miR-656-3p, hsa-miR-657, hsa-miR-660-3p, hsa-miR-661, hsa-miR-671-5p, hsa-miR-6718-5p, hsa-miR-6724-5p, hsa-miR-6727-3p,
hsa-miR-6729-5p, hsa-miR-6734-3p, hsa-miR-6734-5p, hsa-miR-6747-3p, hsa-miR-6747-5p, hsa-miR-6752-5p, hsa-miR-6756-3p, hsa-miR-676-5p, hsa-miR-6760-5p, hsa-miR-6761-5p, hsa-miR-6764-5p, hsa-miR-6770-5p, hsa-miR-6771-3p, hsa-miR-6773-5p, hsa-miR-6780b-3p, hsa-miR-6782-3p, hsa-miR-6791-3p, hsa-miR-6792-5p, hsa-miR-6794-3p, hsa-miR-6795-5p, hsa-miR-6808-3p, hsa-miR-6808-5p, hsa-miR-6809-5p, hsa-miR-6811-5p, hsa-miR-6817-3p,
hsa-miR-6818-3p, hsa-miR-6829-3p, hsa-miR-6832-3p, hsa-miR-6833-3p, hsa-miR-6834-5p, hsa-miR-6837-5p, hsa-miR-6838-5p, hsa-miR-6840-3p, hsa-miR-6842-5p, hsa-miR-6844, hsa-miR-6845-3p, hsa-miR-6851-5p, hsa-miR-6859-3p, hsa-miR-6864-3p, hsa-miR-6866-3p, hsa-miR-6867-5p, hsa-miR-6869-5p, hsa-miR-6872-3p, hsa-miR-6873-3p, hsa-miR-6875-3p, hsa-miR-6875-5p, hsa-miR-6880-5p, hsa-miR-6885-3p, hsa-miR-6887-5p, hsa-miR-6888-3p,
hsa-miR-6890-3p, hsa-miR-6892-3p, hsa-miR-6893-5p, hsa-miR-6894-5p, hsa-miR-6895-3p, hsa-miR-7-5p, hsa-miR-7106-3p, hsa-miR-7110-3p, hsa-miR-7110-5p, hsa-miR-7113-5p, hsa-miR-7153-3p, hsa-miR-7154-3p, hsa-miR-7157-5p, hsa-miR-7160-5p, hsa-miR-7162-3p, hsa-miR-744-3p, hsa-miR-758-3p, hsa-miR-759, hsa-miR-765, hsa-miR-766-5p, hsa-miR-769-5p, hsa-miR-7843-3p, hsa-miR-7854-3p, hsa-miR-7973, hsa-miR-7977,
hsa-miR-8054, hsa-miR-8055, hsa-miR-8059, hsa-miR-8063, hsa-miR-8064, hsa-miR-8073, hsa-miR-8077, hsa-miR-8485, hsa-miR-877-3p, hsa-miR-887-5p, hsa-miR-888-5p, hsa-miR-92a-3p, hsa-miR-92b-3p, hsa-miR-93-3p, hsa-miR-93-5p, hsa-miR-940, hsa-miR-943, hsa-miR-98-5p
